left ventricular failure
Rattus norvegicus, Alliance of Genome Resources disease annotations

A congestive heart failure that is characterized by dysfunction of the left ventricle, resulting insufficient delivery of blood to vital organs.

Identifier: DOID:0051064
Synonyms: left heart failure; left ventricular dysfunction; left ventricular dysfunctions
Parent terms: is a Ventricular Dysfunction
Evidence codes: IEA electronic annotation; IEP expression pattern

Associated genes (12):
- Adora1 (adenosine A1 receptor): marker, IEP PMID:17211253
- Ampd1 (adenosine monophosphate deaminase 1): implicated via orthology, IEA based on AMPD1 (Hsa)
- Apoe (apolipoprotein E): implicated via orthology, IEA based on APOE (Hsa)
- Ckb (creatine kinase B): marker via orthology, IEA based on CKB (Hsa)
- Ckm (creatine kinase, M-type): marker via orthology, IEA based on CKM (Hsa)
- Cs (citrate synthase): marker, IEP PMID:31403269
- Cst3 (cystatin C): marker via orthology, IEA based on CST3 (Hsa)
- F2 (coagulation factor II, thrombin): marker via orthology, IEA based on F2 (Hsa)
- Nnmt (nicotinamide N-methyltransferase): marker via orthology, IEA based on NNMT (Hsa)
- Nppb (natriuretic peptide B): marker, IEP PMID:22071162
- Ppargc1a (PPARG coactivator 1 alpha): marker, IEP PMID:23271280
- Slc9a3 (solute carrier family 9 member A3): marker, IEP PMID:22031782
